Compound: Methylbenzethonium chloride
Species: Homo sapiens
Database: DSigDB
Evidence: PubChem bioassay activity

Targets (28):
- HSP90AA1 (heat shock protein 90 alpha family class A member 1): AC50_uM 7.557 uM
- APAF1 (apoptotic peptidase activating factor 1): IC50_Mean 21.3 uM
- CFTR (CF transmembrane conductance regulator)
- GNA15 (G protein subunit alpha 15)
- TAAR1 (trace amine associated receptor 1)
- UBE2N (ubiquitin conjugating enzyme E2 N): IC50 8.92 uM; IC50 9.492 uM
- HCRTR1 (hypocretin receptor 1)
- AVPR1A (arginine vasopressin receptor 1A)
- TP53 (tumor protein p53): Potency 25.1189 uM
- CHRM4 (cholinergic receptor muscarinic 4)
- MDM2 (MDM2 proto-oncogene)
- RAD52 (RAD52 DNA repair protein): AC50_uM 20.4 uM
- USP1 (ubiquitin specific peptidase 1): Potency 35.4813 uM
- MDM4 (MDM4 regulator of p53)
- TDP1 (tyrosyl-DNA phosphodiesterase 1): Potency 0.8199 uM; Potency 1.8356 uM; Potency 3.6626 uM; Potency 4.1095 uM
- MITF (melanocyte inducing transcription factor)
- OXTR (oxytocin receptor)
- ABCB1 (ATP binding cassette subfamily B member 1)
- MC4R (melanocortin 4 receptor)
- CASP9 (caspase 9): IC50_Mean 39.1 uM
- PAX8 (paired box 8)
- OPRD1 (opioid receptor delta 1)
- DRD1 (dopamine receptor D1)
- CASP3 (caspase 3): IC50_Mean 39.1 uM
- SNUPN (snurportin 1): Potency 65.1308 uM
- KPNB1 (karyopherin subunit beta 1): Potency 65.1308 uM
- OPRM1 (opioid receptor mu 1)
- PPP1CA (protein phosphatase 1 catalytic subunit alpha)
